Organism: Homo sapiens
Source: HGNC gene groups
Further genes annotated only to more specific terms: 447

Members (1465):
MIR10226, MIR10392, MIR10393, MIR10394, MIR10396A, MIR10396B, MIR10397, MIR10398, MIR10399, MIR10400, MIR10522, MIR10523, MIR10524, MIR10525, MIR10526, MIR10527, MIR11181, MIR11399, MIR11400, MIR11401, MIR1178, MIR1179, MIR1180, MIR1181, MIR1182,
MIR1183, MIR1193, MIR1199, MIR1200, MIR1202, MIR1203, MIR1204, MIR1205, MIR1206, MIR1207, MIR1208, MIR12113, MIR12114, MIR12115, MIR12116, MIR12117, MIR12118, MIR12119, MIR12120, MIR12121, MIR12122, MIR12123, MIR12124, MIR12125, MIR12126,
MIR12127, MIR12128, MIR12129, MIR12130, MIR12131, MIR12132, MIR12133, MIR12135, MIR12136, MIR122, MIR1224, MIR1225, MIR1226, MIR1227, MIR1228, MIR1229, MIR1231, MIR1233-1, MIR1233-2, MIR1234, MIR1236, MIR1237, MIR1238, MIR1243, MIR1245A,
MIR1245B, MIR1246, MIR1247, MIR1248, MIR1249, MIR1250, MIR1251, MIR1252, MIR1253, MIR1256, MIR1257, MIR1258, MIR126, MIR1260A, MIR1260B, MIR1261, MIR1262, MIR1263, MIR1265, MIR1266, MIR1267, MIR1268A, MIR1268B, MIR1269A, MIR1269B,
MIR127, MIR1270, MIR1271, MIR1272, MIR1273C, MIR1273H, MIR1275, MIR1276, MIR1277, MIR1278, MIR1279, MIR1281, MIR1282, MIR1284, MIR1286, MIR1287, MIR1288, MIR1290, MIR1291, MIR1292, MIR1293, MIR1294, MIR1295A, MIR1295B, MIR1296,
MIR1297, MIR1298, MIR1299, MIR1301, MIR1303, MIR1304, MIR1305, MIR1306, MIR1307, MIR1321, MIR1322, MIR1323, MIR1324, MIR134, MIR1343, MIR136, MIR137, MIR139, MIR140, MIR142, MIR143, MIR144, MIR145, MIR1468, MIR1469,
MIR1470, MIR1471, MIR149, MIR150, MIR1537, MIR1538, MIR1539, MIR155, MIR1587, MIR182, MIR1825, MIR1827, MIR183, MIR184, MIR1843, MIR185, MIR186, MIR187, MIR1908, MIR1909, MIR191, MIR1910, MIR1911, MIR1912, MIR1913,
MIR1914, MIR1915, MIR197, MIR1973, MIR1976, MIR198, MIR202, MIR205, MIR2052, MIR2053, MIR2054, MIR21, MIR210, MIR2110, MIR2113, MIR2114, MIR2115, MIR2116, MIR2117, MIR214, MIR217, MIR22, MIR221, MIR222, MIR223,
MIR224, MIR2276, MIR2277, MIR2278, MIR2355, MIR2392, MIR23C, MIR2467, MIR2681, MIR2682, MIR2861, MIR2909, MIR296, MIR297, MIR298, MIR299, MIR300, MIR302E, MIR3059, MIR3064, MIR3065, MIR3074, MIR3085, MIR31, MIR3115,
MIR3116-1, MIR3116-2, MIR3117, MIR3119-1, MIR3119-2, MIR3120, MIR3121, MIR3122, MIR3123, MIR3124, MIR3125, MIR3126, MIR3127, MIR3128, MIR3129, MIR3130-1, MIR3130-2, MIR3131, MIR3132, MIR3133, MIR3134, MIR3135A, MIR3135B, MIR3136, MIR3137,
MIR3138, MIR3139, MIR3140, MIR3141, MIR3142, MIR3143, MIR3144, MIR3145, MIR3146, MIR3147, MIR3148, MIR3149, MIR3150A, MIR3150B, MIR3151, MIR3152, MIR3153, MIR3154, MIR3155A, MIR3155B, MIR3157, MIR3158-1, MIR3158-2, MIR3159, MIR3160-1,
MIR3160-2, MIR3161, MIR3162, MIR3163, MIR3164, MIR3165, MIR3166, MIR3167, MIR3168, MIR3169, MIR3170, MIR3171, MIR3173, MIR3174, MIR3175, MIR3176, MIR3177, MIR3178, MIR3181, MIR3182, MIR3183, MIR3184, MIR3185, MIR3186, MIR3187,
MIR3188, MIR3189, MIR3190, MIR3191, MIR3192, MIR3193, MIR3194, MIR3195, MIR3196, MIR3197, MIR3199-1, MIR3199-2, MIR32, MIR3200, MIR3201, MIR3202-1, MIR3202-2, MIR324, MIR325, MIR326, MIR328, MIR330, MIR331, MIR335, MIR337,
MIR338, MIR339, MIR340, MIR342, MIR345, MIR346, MIR3529, MIR3591, MIR3605, MIR3606, MIR3609, MIR361, MIR3610, MIR3611, MIR3612, MIR3613, MIR3614, MIR3615, MIR3616, MIR3617, MIR3618, MIR3619, MIR3620, MIR3621, MIR3622A,
MIR3622B, MIR3646, MIR3649, MIR3650, MIR3651, MIR3652, MIR3654, MIR3655, MIR3657, MIR3658, MIR3659, MIR3660, MIR3661, MIR3662, MIR3663, MIR3664, MIR3665, MIR3666, MIR3667, MIR3668, MIR367, MIR3671, MIR3672, MIR3674, MIR3675,
MIR3677, MIR3678, MIR3679, MIR3681, MIR3682, MIR3683, MIR3684, MIR3685, MIR3686, MIR3688-1, MIR3688-2, MIR3689A, MIR3689B, MIR3689C, MIR3689D1, MIR3689D2, MIR3689E, MIR3689F, MIR3690, MIR3691, MIR3692, MIR370, MIR3713, MIR3714, MIR375,
MIR378C, MIR378F, MIR378G, MIR378H, MIR378I, MIR378J, MIR383, MIR384, MIR3907, MIR3908, MIR3909, MIR3910-1, MIR3910-2, MIR3911, MIR3912, MIR3913-1, MIR3913-2, MIR3914-1, MIR3914-2, MIR3915, MIR3916, MIR3917, MIR3918, MIR3919, MIR3920,
MIR3921, MIR3922, MIR3923, MIR3924, MIR3925, MIR3926-1, MIR3926-2, MIR3927, MIR3928, MIR3929, MIR3934, MIR3935, MIR3936, MIR3937, MIR3938, MIR3939, MIR3940, MIR3941, MIR3942, MIR3943, MIR3944, MIR3945, MIR3960, MIR3972, MIR3973,
MIR3974, MIR3975, MIR3976, MIR3977, MIR3978, MIR412, MIR422A, MIR423, MIR425, MIR4251, MIR4252, MIR4253, MIR4254, MIR4255, MIR4256, MIR4257, MIR4258, MIR4259, MIR4260, MIR4261, MIR4262, MIR4263, MIR4264, MIR4265, MIR4266,
MIR4267, MIR4268, MIR4269, MIR4270, MIR4271, MIR4272, MIR4273, MIR4274, MIR4275, MIR4276, MIR4277, MIR4278, MIR4279, MIR4280, MIR4281, MIR4282, MIR4283-1, MIR4283-2, MIR4284, MIR4285, MIR4286, MIR4287, MIR4288, MIR4289, MIR4290,
MIR4291, MIR4292, MIR4293, MIR4294, MIR4295, MIR4296, MIR4297, MIR4298, MIR4299, MIR4300, MIR4301, MIR4302, MIR4303, MIR4304, MIR4305, MIR4306, MIR4307, MIR4308, MIR4309, MIR431, MIR4310, MIR4311, MIR4312, MIR4313, MIR4314,
MIR4315-1, MIR4315-2, MIR4316, MIR4317, MIR4318, MIR4319, MIR432, MIR4320, MIR4321, MIR4322, MIR4323, MIR4324, MIR4325, MIR4326, MIR4327, MIR4328, MIR4329, MIR433, MIR4330, MIR4418, MIR4420, MIR4421, MIR4422, MIR4423, MIR4424,
MIR4425, MIR4426, MIR4427, MIR4428, MIR4429, MIR4430, MIR4431, MIR4432, MIR4433A, MIR4433B, MIR4434, MIR4435-1, MIR4435-2, MIR4436A, MIR4436B1, MIR4436B2, MIR4437, MIR4438, MIR4439, MIR4440, MIR4441, MIR4442, MIR4443, MIR4444-1, MIR4444-2,
MIR4445, MIR4446, MIR4447, MIR4448, MIR4449, MIR4450, MIR4451, MIR4452, MIR4453, MIR4454, MIR4455, MIR4456, MIR4457, MIR4458, MIR4460, MIR4462, MIR4463, MIR4464, MIR4465, MIR4466, MIR4467, MIR4468, MIR4469, MIR4470, MIR4471,
MIR4472-1, MIR4472-2, MIR4473, MIR4474, MIR4475, MIR4476, MIR4477A, MIR4477B, MIR4478, MIR4479, MIR448, MIR4480, MIR4481, MIR4482, MIR4483, MIR4484, MIR4485, MIR4486, MIR4487, MIR4488, MIR4489, MIR4490, MIR4491, MIR4492, MIR4493,
MIR4494, MIR4495, MIR4496, MIR4497, MIR4498, MIR4499, MIR4500, MIR4501, MIR4502, MIR4503, MIR4504, MIR4505, MIR4506, MIR4507, MIR4508, MIR4509-1, MIR4509-2, MIR4509-3, MIR4510, MIR4511, MIR4512, MIR4513, MIR4514, MIR4515, MIR4516,
MIR4517, MIR4518, MIR4519, MIR452, MIR4520-1, MIR4520-2, MIR4521, MIR4522, MIR4523, MIR4524A, MIR4524B, MIR4525, MIR4526, MIR4527, MIR4528, MIR4529, MIR4530, MIR4531, MIR4533, MIR4534, MIR4535, MIR4536-1, MIR4536-2, MIR4537, MIR4538,
MIR4539, MIR4540, MIR455, MIR4632, MIR4633, MIR4634, MIR4635, MIR4636, MIR4637, MIR4638, MIR4639, MIR4640, MIR4641, MIR4642, MIR4643, MIR4644, MIR4645, MIR4646, MIR4647, MIR4648, MIR4649, MIR4650-1, MIR4650-2, MIR4651, MIR4652,
MIR4653, MIR4654, MIR4655, MIR4656, MIR4657, MIR4658, MIR4659A, MIR4659B, MIR466, MIR4660, MIR4661, MIR4662A, MIR4662B, MIR4663, MIR4664, MIR4665, MIR4666A, MIR4666B, MIR4667, MIR4668, MIR4669, MIR4670, MIR4671, MIR4672, MIR4673,
MIR4674, MIR4675, MIR4676, MIR4677, MIR4678, MIR4679-1, MIR4679-2, MIR4680, MIR4681, MIR4682, MIR4683, MIR4684, MIR4685, MIR4686, MIR4687, MIR4688, MIR4689, MIR4690, MIR4691, MIR4692, MIR4693, MIR4694, MIR4695, MIR4696, MIR4697,
MIR4698, MIR4699, MIR4700, MIR4701, MIR4703, MIR4704, MIR4705, MIR4706, MIR4707, MIR4708, MIR4709, MIR4710, MIR4711, MIR4712, MIR4713, MIR4714, MIR4715, MIR4716, MIR4717, MIR4718, MIR4719, MIR4720, MIR4721, MIR4722, MIR4723,
MIR4724, MIR4725, MIR4726, MIR4727, MIR4728, MIR4729, MIR4730, MIR4731, MIR4732, MIR4733, MIR4734, MIR4735, MIR4736, MIR4737, MIR4738, MIR4739, MIR4740, MIR4741, MIR4742, MIR4743, MIR4744, MIR4745, MIR4746, MIR4747, MIR4748,
MIR4749, MIR4750, MIR4751, MIR4752, MIR4753, MIR4754, MIR4755, MIR4756, MIR4757, MIR4758, MIR4759, MIR4760, MIR4761, MIR4762, MIR4763, MIR4764, MIR4765, MIR4766, MIR4767, MIR4768, MIR4769, MIR4770, MIR4771-1, MIR4771-2, MIR4772,
MIR4773-1, MIR4773-2, MIR4774, MIR4775, MIR4776-1, MIR4776-2, MIR4777, MIR4778, MIR4779, MIR4780, MIR4781, MIR4782, MIR4783, MIR4784, MIR4785, MIR4786, MIR4787, MIR4788, MIR4789, MIR4790, MIR4791, MIR4793, MIR4794, MIR4795, MIR4796,
MIR4797, MIR4798, MIR4799, MIR4800, MIR4801, MIR4802, MIR4803, MIR4804, MIR483, MIR484, MIR485, MIR488, MIR489, MIR490, MIR491, MIR492, MIR493, MIR498, MIR4999, MIR499A, MIR499B, MIR5000, MIR5001, MIR5002, MIR5003,
MIR5004, MIR5006, MIR5007, MIR5008, MIR5009, MIR5010, MIR5011, MIR504, MIR5047, MIR505, MIR5087, MIR5088, MIR5089, MIR5090, MIR5091, MIR5092, MIR5093, MIR5094, MIR5100, MIR5186, MIR5187, MIR5188, MIR5189, MIR5190, MIR5191,
MIR5192, MIR5193, MIR5194, MIR5195, MIR5196, MIR5197, MIR541, MIR542, MIR548BC, MIR548O, MIR549A, MIR552, MIR553, MIR554, MIR555, MIR556, MIR557, MIR5571, MIR5572, MIR5579, MIR558, MIR5580, MIR5581, MIR5582, MIR5583-1,
MIR5583-2, MIR5584, MIR5585, MIR5586, MIR5587, MIR5588, MIR5589, MIR559, MIR5590, MIR5591, MIR561, MIR562, MIR563, MIR564, MIR567, MIR568, MIR5680, MIR5681A, MIR5681B, MIR5682, MIR5683, MIR5684, MIR5685, MIR5687, MIR5688,
MIR5689, MIR569, MIR5690, MIR5691, MIR5692A1, MIR5692A2, MIR5692B, MIR5692C1, MIR5692C2, MIR5693, MIR5694, MIR5695, MIR5696, MIR5697, MIR5698, MIR5699, MIR5700, MIR5701-1, MIR5701-2, MIR5701-3, MIR5702, MIR5703, MIR5704, MIR5705, MIR5706,
MIR5707, MIR571, MIR572, MIR573, MIR5739, MIR574, MIR575, MIR576, MIR577, MIR578, MIR5787, MIR580, MIR581, MIR582, MIR583, MIR584, MIR585, MIR586, MIR587, MIR588, MIR589, MIR590, MIR591, MIR592, MIR593,
MIR595, MIR596, MIR597, MIR598, MIR599, MIR600, MIR601, MIR602, MIR604, MIR605, MIR606, MIR6068, MIR6069, MIR607, MIR6070, MIR6071, MIR6072, MIR6073, MIR6074, MIR6075, MIR6076, MIR6077, MIR6078, MIR6079, MIR608,
MIR6080, MIR6081, MIR6082, MIR6083, MIR6084, MIR6085, MIR6086, MIR6088, MIR6089, MIR609, MIR6090, MIR610, MIR611, MIR612, MIR6124, MIR6125, MIR6126, MIR6127, MIR6128, MIR6129, MIR613, MIR6130, MIR6131, MIR6132, MIR6133,
MIR6134, MIR614, MIR615, MIR616, MIR6165, MIR617, MIR618, MIR619, MIR620, MIR621, MIR622, MIR623, MIR624, MIR625, MIR626, MIR627, MIR628, MIR629, MIR630, MIR631, MIR632, MIR633, MIR634, MIR635, MIR636,
MIR637, MIR638, MIR639, MIR640, MIR641, MIR642A, MIR642B, MIR643, MIR644A, MIR645, MIR647, MIR648, MIR649, MIR6499, MIR650, MIR6500, MIR6501, MIR6502, MIR6503, MIR6504, MIR6505, MIR6506, MIR6507, MIR6508, MIR6509,
MIR651, MIR6510, MIR6511A1, MIR6511A2, MIR6511A3, MIR6511A4, MIR6511B1, MIR6511B2, MIR6512, MIR6513, MIR6514, MIR6515, MIR6516, MIR652, MIR6529, MIR653, MIR654, MIR657, MIR658, MIR659, MIR661, MIR662, MIR665, MIR668, MIR670,
MIR671, MIR6715A, MIR6715B, MIR6716, MIR6717, MIR6718, MIR6719, MIR6720, MIR6721, MIR6722, MIR6724-1, MIR6724-2, MIR6724-3, MIR6724-4, MIR6726, MIR6727, MIR6728, MIR6729, MIR6730, MIR6731, MIR6732, MIR6733, MIR6734, MIR6735, MIR6736,
MIR6737, MIR6738, MIR6739, MIR6740, MIR6741, MIR6742, MIR6743, MIR6744, MIR6745, MIR6746, MIR6747, MIR6748, MIR6749, MIR675, MIR6750, MIR6751, MIR6752, MIR6753, MIR6754, MIR6755, MIR6756, MIR6757, MIR6758, MIR6759, MIR676,
MIR6760, MIR6761, MIR6762, MIR6763, MIR6764, MIR6765, MIR6766, MIR6767, MIR6768, MIR6769A, MIR6769B, MIR6770-1, MIR6770-2, MIR6770-3, MIR6771, MIR6772, MIR6773, MIR6774, MIR6775, MIR6776, MIR6777, MIR6778, MIR6779, MIR6780A, MIR6780B,
MIR6781, MIR6782, MIR6783, MIR6784, MIR6785, MIR6786, MIR6787, MIR6788, MIR6789, MIR6790, MIR6791, MIR6792, MIR6793, MIR6794, MIR6795, MIR6796, MIR6797, MIR6798, MIR6799, MIR6800, MIR6801, MIR6802, MIR6803, MIR6804, MIR6805,
MIR6806, MIR6807, MIR6808, MIR6809, MIR6810, MIR6811, MIR6812, MIR6813, MIR6814, MIR6815, MIR6816, MIR6817, MIR6818, MIR6819, MIR6820, MIR6821, MIR6822, MIR6823, MIR6824, MIR6825, MIR6826, MIR6827, MIR6828, MIR6829, MIR6830,
MIR6831, MIR6832, MIR6833, MIR6834, MIR6835, MIR6836, MIR6837, MIR6838, MIR6839, MIR6840, MIR6841, MIR6842, MIR6843, MIR6844, MIR6845, MIR6846, MIR6847, MIR6848, MIR6849, MIR6850, MIR6851, MIR6852, MIR6853, MIR6854, MIR6855,
MIR6856, MIR6857, MIR6858, MIR6859-1, MIR6859-2, MIR6859-3, MIR6859-4, MIR6860, MIR6861, MIR6862-1, MIR6862-2, MIR6863, MIR6864, MIR6865, MIR6866, MIR6867, MIR6868, MIR6869, MIR6870, MIR6871, MIR6872, MIR6873, MIR6874, MIR6875, MIR6876,
MIR6877, MIR6878, MIR6879, MIR6880, MIR6881, MIR6882, MIR6883, MIR6884, MIR6885, MIR6886, MIR6887, MIR6888, MIR6889, MIR6890, MIR6891, MIR6892, MIR6893, MIR6894, MIR6895, MIR708, MIR7106, MIR7107, MIR7108, MIR7109, MIR711,
MIR7110, MIR7111, MIR7112, MIR7113, MIR7114, MIR7150, MIR7151, MIR7152, MIR7153, MIR7154, MIR7155, MIR7156, MIR7157, MIR7158, MIR7159, MIR7160, MIR7161, MIR7162, MIR718, MIR744, MIR7515, MIR759, MIR760, MIR761, MIR762,
MIR764, MIR765, MIR766, MIR767, MIR769, MIR770, MIR7702, MIR7703, MIR7704, MIR7705, MIR7706, MIR7843, MIR7844, MIR7845, MIR7846, MIR7847, MIR7848, MIR7849, MIR7850, MIR7851, MIR7852, MIR7853, MIR7854, MIR7855, MIR7856,
MIR7973-1, MIR7973-2, MIR7974, MIR7975, MIR7976, MIR7977, MIR7978, MIR802, MIR8052, MIR8053, MIR8054, MIR8055, MIR8056, MIR8057, MIR8058, MIR8059, MIR8060, MIR8061, MIR8062, MIR8063, MIR8064, MIR8065, MIR8066, MIR8067, MIR8068,
MIR8069, MIR8070, MIR8071-1, MIR8071-2, MIR8072, MIR8073, MIR8074, MIR8075, MIR8076, MIR8077, MIR8078, MIR8079, MIR8080, MIR8081, MIR8082, MIR8083, MIR8084, MIR8085, MIR8086, MIR8087, MIR8088, MIR8089, MIR8485, MIR873, MIR874,
MIR875, MIR876, MIR877, MIR885, MIR887, MIR889, MIR920, MIR921, MIR922, MIR924, MIR933, MIR934, MIR935, MIR936, MIR937, MIR938, MIR939, MIR940, MIR941-1, MIR941-2, MIR941-3, MIR941-4, MIR941-5, MIR942, MIR943,
MIR944, MIR9500, MIR96, MIR9718, MIR9851, MIR9898, MIR9899, MIR9900, MIR9901, MIR9902-1, MIR9902-2, MIR9903, MIR9983, MIR9985, MIR9986

Gene group: MicroRNAs (MIR)
A microRNA (abbr. miRNA) is a small non-coding RNA molecule (ca. 22 nucleotides ) found in plants, animals, and some viruses, which functions in transcriptional and post-transcriptional regulation of gene expression. Encoded by eukaryotic nuclear DNA in plants and animals and by viral DNA in certain viruses whose genome is based on DNA, miRNAs function via base-pairing with complementary sequences within mRNA molecules. As a result, these mRNA strands are silenced because they can no longer be translated into proteins by ribosomes, and such complexes are often actively disassembled by the cell ('target degradation'). The human genome may encode over 1000 miRNAs, which may target about 60% of mammalian genes and are abundant in many human cell types.    References: PMID:32090359.
Identifier: HGNC group 476
Parent terms: subgroup of Non-coding RNAs
Child terms with annotated genes: MicroRNA MIR1/206 family (3); MicroRNA MIRLET7 family (12); MicroRNA MIR9 family (3); MicroRNA MIR10/100 family (8); MicroRNA MIR29 family (4); MicroRNA MIR34/449 family (6); MicroRNA MIR17 family (8); MicroRNA MIR19 family (3); MicroRNA MIR25/92 family (5); MicroRNA MIR124 family (MIR124) (3); MicroRNA MIR133 family (MIR133) (3); MicroRNA MIR141/200 family (5); MicroRNA MIR219 family (MIR219) (3); MicroRNA MIR23 family (2); MicroRNA MIR128 family (MIR128) (2); MicroRNA MIR130 family (5); MicroRNA MIR132/212 family (2); MicroRNA MIR146 family (MIR146) (2); MicroRNA MIR148/152 family (3); MicroRNA MIR181 family (MIR181) (6); MicroRNA MIR192/215 family (2); MicroRNA MIR194 family (MIR194) (2); MicroRNA MIR196 family (MIR196) (3); MicroRNA MIR199 family (MIR199) (3); MicroRNA MIR203 family (MIR203) (2); MicroRNA MIR204/211 family (2); MicroRNA MIR208 family (MIR208) (2); MicroRNA MIR218 family (MIR218) (2); MicroRNA MIR451 family (MIR451) (2); MicroRNA MIR7 family (MIR7) (3); MicroRNA MIR15/16 family (9); MicroRNA MIR24 family (MIR24) (2); MicroRNA MIR26 family (MIR26) (3); MicroRNA MIR27 family (MIR27) (2); MicroRNA MIR30 family (MIR30) (6); MicroRNA MIR33 family (MIR33) (2); MicroRNA MIR101 family (2); MicroRNA MIR103/107 family (5); MicroRNA MIR129 family (MIR129) (2); MicroRNA MIR135 family (MIR135) (3); MicroRNA MIR138 family (MIR138) (2); MicroRNA MIR153 family (MIR153) (2); MicroRNA MIR190 family (MIR190) (2); MicroRNA MIR193 family (MIR193) (2); MicroRNA MIR365 family (MIR365) (2); MicroRNA MIR216 family (MIR216) (2); MicroRNA MIR302 family (MIR302) (5); MicroRNA MIR551 family (MIR551) (2); MicroRNA MIR105 family (MIR105) (2); MicroRNA MIR95 family (4); MicroRNA MIR147 family (MIR147) (2); MicroRNA MIR154 family (18); MicroRNA MIR379 family (5); MicroRNA MIR329 family (4); MicroRNA MIR500 family (5); MicroRNA MIR374 family (MIR374) (3); MicroRNA MIR376 family (MIR376) (4); MicroRNA MIR378 family (MIR378) (5); MicroRNA MIR371 family (4); MicroRNA MIR515 family (42)
